# MP_ABNORMAL_GASTROCNEMIUS_WEIGHT

Organism: Mus musculus
Source: MSigDB 2026.2.Mm, Mammalian Phenotype Ontology

any anomaly of the weight of the two-headed large muscle of the posterior portion of the lower hindleg, the most superficial of the calf muscles

Members (19):
- Mtm1 (X-linked myotubular myopathy gene 1)
- Fst (follistatin)
- Slc4a4 (solute carrier family 4 (anion exchanger), member 4)
- Selenon (selenoprotein N)
- Tmem182 (transmembrane protein 182)
- Sacs (sacsin)
- Zfp106 (zinc finger protein 106)
- Lncpint (long non-protein coding RNA, Trp53 induced transcript)
- Sgcb (sarcoglycan, beta (dystrophin-associated glycoprotein))
- Plaat1 (phospholipase A and acyltransferase 1)
- Ppargc1a (peroxisome proliferative activated receptor, gamma, coactivator 1 alpha)
- Mstn (myostatin)
- Stim1 (stromal interaction molecule 1)
- Inhba (inhibin beta-A)
- Hacd1 (3-hydroxyacyl-CoA dehydratase 1)
- Plin1 (perilipin 1)
- Hottip (Hoxa distal transcript antisense RNA)
- Myoz1 (myozenin 1)
- Plaat3 (phospholipase A and acyltransferase 3)

Exact source: MP:0013188
